# cyclic pyranopterin monophosphate synthase activity

Organism: Xenopus tropicalis
Source: Gene Ontology annotations
Aspect: molecular function
Evidence codes: IBA biological aspect of ancestor; IEA electronic annotation

Catalysis of the reaction: (8S)-3',8-cyclo-7,8-dihydroguanosine 5'-triphosphate = cyclic pyranopterin phosphate + diphosphate.

Genes annotated directly (1):
- mocs1 (molybdenum cofactor synthesis 1): enables, IEA; IBA

Identifier: GO:0061799
Parent terms: is a phosphorus-oxygen lyase activity
